Golgi vesicle budding
Sus scrofa, Gene Ontology annotations

The evagination of the Golgi membrane, resulting in formation of a vesicle.

Identifier: GO:0048194
Synonyms: Golgi-derived vesicle budding
Parent terms: is a vesicle budding from membrane; part of Golgi vesicle transport
Child terms with annotated genes: Golgi transport vesicle coating (4)
Aspect: biological process
Evidence codes: IBA biological aspect of ancestor; IEA electronic annotation

Genes annotated directly (2):
- GOLPH3L (golgi phosphoprotein 3 like): involved in, IBA
- MYO18A (myosin XVIIIA): involved in, IEA

Further genes annotated to more specific terms (4):
LOC100524609 ARFGAP2 TMED9 GBF1
